Gene-disease associations from all sources, text mining included, DisGeNET
Organism: Homo sapiens
Each line gives the genes, then the name.

PSMB6, YY1, SIGLEC7, DLL1 -> Miller Fisher Syndrome
JUN, S100B -> Minamata Disease
EPM2A -> Minimal deviation adenocarcinoma of endocervical type
LMNA, SKI, NAA10, SPATA5 -> Minimal subcutaneous fat
PRKD1 -> Minor Salivary Gland Adenocarcinoma
DCLK1, ELMO3 -> Minor Salivary Gland Carcinoma
MECP2 -> Mirror Writing
EMB -> Mirror hands
EDN1, FLT1, ICAM1, VWF -> Mirror syndrome
RFX6 -> Mitchell-Riley Syndrome
ITGAL, ITGB2, ADIPOQ -> Mite allergy
TYMP, POLG, TRNK, SCO2 -> Mitochondrial DNA Depletion Syndrome 1
SLC25A4 -> Mitochondrial DNA Depletion Syndrome 12
TK2 -> Mitochondrial DNA Depletion Syndrome, Myopathic Form
SUCLA2 -> Mitochondrial Dna Depletion Syndrome, Encephalomyopathic Form, With Methylmalonic Aciduria, Autosomal Recessive
NDUFA1, MPV17, ND5, NDUFS2, NDUFV1 -> Mitochondrial Encephalopathy, Lactic Acidosis and Stroke-like episodes (MELAS syndrome)
TRNE -> Mitochondrial Myopathy with Diabetes
SLC25A3 -> Mitochondrial Phosphate Carrier Deficiency
MYH14 -> Mitochondrial Swelling
TRNK, POLG, SOD1, TK2 -> Mitochondrial cytopathy
NEB, TTN -> Mitochondrial depletion
HSPE1 -> Mitochondrial enzyme deficiency
DGUOK, PYGM, LRPPRC, SERAC1 -> Mitochondrial hepatopathy
FXN -> Mitochondrial malic enzyme reduced
DNM1L -> Mitochondrial metabolism disorder, unspecified
PNPLA8 -> Mitochondrial myopathy with lactic acidosis
TYMP, SCO2 -> Mitochondrial neurogastrointestinal encephalomyopathy syndrome
MED12 -> Mitotically active leiomyoma
CCN2, C3, VWF -> Mitral and aortic incompetence
SMAD4 -> Mitral disease
CAT -> Mitral valve endocarditis
CD34, KIT -> Mixed Cell Type Gastrointestinal Stromal Tumor
KDM2B -> Mixed Epithelial/Mesenchymal Metaplastic Breast Carcinoma
GH1, PRL -> Mixed Somatotroph and Lactotroph Adenoma
AGBL5 -> Mixed astigmatism
ERBB2, ESRRA, ESRRB -> Mixed carcinoma
CALM1, CALM2, CALM3, KRIT1, CAMKMT -> Mixed delirium
ATP7B -> Mixed demyelinating and axonal polyneuropathy
FOLH1 -> Mixed dust pneumoconiosis
AHSG -> Mixed irritable bowel syndrome
